# uveal coloboma-cleft lip and palate-intellectual disability

Organism: Drosophila melanogaster
Source: Alliance of Genome Resources disease annotations
Evidence codes: IEA electronic annotation

A syndrome characterized by uveal coloboma and variable degrees of orofacial clefting, intellectual disability, and hearing impairment that has material basis in heterozygous mutation in YAP1 on 11q22.1.

Associated genes (1):
- yki (yorkie): implicated via orthology, IEA based on YAP1 (Hsa)

Identifier: DOID:0111249
Synonyms: COB1; coloboma, cleft lip/palate and mental retardation syndrome; coloboma-microphthalmos syndrome; coloboma-microphthalmos syndrome associated with sensorineural hearing loss, hematuria, and cleft lip/palate; ocular coloboma with or without hearing impairment, cleft lip/palate, and/or impaired intellectual development; ocular coloboma with or without hearing impairment, cleft lip/palate, and/or mental retardation
Parent terms: is a autosomal dominant disease; is a sensorineural hearing loss; is a intellectual disability; is a coloboma; is a syndrome; is a cleft palate; is a Hearing Loss; is a cleft lip
